# Sebocytes

Organism: Homo sapiens
Source: xCell

Signature 1 from FANTOM (32):
- PKP1 (plakophilin 1)
- GJB5 (gap junction protein beta 5)
- PI3 (peptidase inhibitor 3)
- TMEM40 (transmembrane protein 40)
- KRT75 (keratin 75)
- IRF6 (interferon regulatory factor 6)
- FGFBP1 (fibroblast growth factor binding protein 1)
- IL1A (interleukin 1 alpha)
- MMP3 (matrix metallopeptidase 3)
- SOX15 (SRY-box transcription factor 15)
- LTB4R2 (leukotriene B4 receptor 2)
- AP1M2 (adaptor related protein complex 1 subunit mu 2)
- SFN (stratifin)
- C1orf116 (chromosome 1 open reading frame 116)
- CSF2 (colony stimulating factor 2)
- PDZK1IP1 (PDZK1 interacting protein 1)
- HES2 (hes family bHLH transcription factor 2)
- KRT6B (keratin 6B)
- CSTA (cystatin A)
- IL24 (interleukin 24)
- CALML3 (calmodulin like 3)
- KRT6C (keratin 6C)
- RAB25 (RAB25, member RAS oncogene family)
- LPAR3 (lysophosphatidic acid receptor 3)
- LAD1 (ladinin 1)
- CTSK (cathepsin K)
- SULT2B1 (sulfotransferase family 2B member 1)
- TFCP2L1 (transcription factor CP2 like 1)
- ZNF750 (zinc finger protein 750)
- DSG3 (desmoglein 3)
- S100A14 (S100 calcium binding protein A14)
- FST (follistatin)

Signature 2 from FANTOM (24):
- AP1M2 (adaptor related protein complex 1 subunit mu 2)
- CALML3 (calmodulin like 3)
- CSF2 (colony stimulating factor 2)
- CSTA (cystatin A)
- CTSK (cathepsin K)
- DSG3 (desmoglein 3)
- FGFBP1 (fibroblast growth factor binding protein 1)
- GJB5 (gap junction protein beta 5)
- HES2 (hes family bHLH transcription factor 2)
- IL1A (interleukin 1 alpha)
- KRT6B (keratin 6B)
- KRT6C (keratin 6C)
- KRT75 (keratin 75)
- MMP3 (matrix metallopeptidase 3)
- PDZK1IP1 (PDZK1 interacting protein 1)
- PI3 (peptidase inhibitor 3)
- PKP1 (plakophilin 1)
- RAB25 (RAB25, member RAS oncogene family)
- S100A14 (S100 calcium binding protein A14)
- SFN (stratifin)
- SOX15 (SRY-box transcription factor 15)
- SULT2B1 (sulfotransferase family 2B member 1)
- TMEM40 (transmembrane protein 40)
- ZNF750 (zinc finger protein 750)

Signature 3 from FANTOM (35):
AP1M2, C1orf116, CALML3, CSF2, CSTA, CTSK, DSG3, ENTPD3, FGFBP1, FST, GJB3, GJB5, HES2, IL1A, IL24, IRF6, KRT6B, KRT6C, KRT75, LAD1, LPAR3, LTB4R2, MMP3, PDZK1IP1, PI3,
PKP1, PTK6, RAB25, S100A14, SFN, SOX15, SULT2B1, TFCP2L1, TMEM40, ZNF750
